# PD070713

Organism: Homo sapiens
Source: Probes & Drugs

Targets (6):
- NFKB1 (nuclear factor kappa B subunit 1): biochemical pActivity 5.1
- CYP1A2 (cytochrome P450 family 1 subfamily A member 2): biochemical pActivity 4.9
- MAPK1 (mitogen-activated protein kinase 1): biochemical pActivity 4.9
- CYP3A4 (cytochrome P450 family 3 subfamily A member 4): biochemical pActivity 5.0
- CYP2D6 (cytochrome P450 family 2 subfamily D member 6 (gene/pseudogene)): biochemical pActivity 6.0
- CHRM1 (cholinergic receptor muscarinic 1): biochemical pActivity 5.2
